Disease: portal vein thrombosis
Species: Saccharomyces cerevisiae S288C
Database: Alliance of Genome Resources disease annotations
Description: A hepatic vascular disease that is characterized by a blood clot that forms within the hepatic portal vein.
Identifier: DOID:11695
Parent terms: is a hepatic vascular disease; is a Venous Thrombosis
Evidence codes: IEA electronic annotation

Associated genes (2):
- MET12 (methylenetetrahydrofolate reductase (NAD(P)H) MET12): implicated via orthology, IEA based on MTHFR (Hsa)
- MET13 (methylenetetrahydrofolate reductase (NAD(P)H) MET13): implicated via orthology, IEA based on MTHFR (Hsa)
